Organism: Homo sapiens
Source: Human Phenotype Ontology gene annotations

Genes with this phenotype in their diseases (20):
- TGFBR1 (transforming growth factor beta receptor 1): Loeys-Dietz syndrome 1 (OMIM:609192, 1/2)
- PABPN1 (poly(A) binding protein nuclear 1): Oculopharyngeal muscular dystrophy (ORPHA:270, very frequent)
- FBN1 (fibrillin 1): Marfan syndrome (OMIM:154700)
- CTSK (cathepsin K): pycnodysostosis (OMIM:265800); Pycnodysostosis (ORPHA:763, occasional)
- TGFBR2 (transforming growth factor beta receptor 2): Loeys-Dietz syndrome 2 (OMIM:610168)
- MAN2B1 (mannosidase alpha class 2B member 1): alpha-mannosidosis (OMIM:248500)
- AGA (aspartylglucosaminidase): aspartylglucosaminuria (OMIM:208400)
- GNPTAB (N-acetylglucosamine-1-phosphate transferase subunits alpha and beta): mucolipidosis type III, alpha/beta (OMIM:252600, 1/1)
- LMX1B (LIM homeobox transcription factor 1 beta): Nail-patella syndrome (ORPHA:2614, occasional)
- COL2A1 (collagen type II alpha 1 chain): Stickler syndrome type 1 (OMIM:108300, 4/22)
- TGFB2 (transforming growth factor beta 2): Loeys-Dietz syndrome 4 (OMIM:614816, 2/22)
- BMP2 (bone morphogenetic protein 2): short stature, facial dysmorphism, and skeletal anomalies with or without cardiac anomalies 1 (OMIM:617877, 3/9)
- ZFX (zinc finger protein X-linked): intellectual developmental disorder, X-linked, syndromic 37 (OMIM:301118, 1/18)
- MYH3 (myosin heavy chain 3): contractures, pterygia, and spondylocarpotarsal fusion syndrome 1A (OMIM:178110, 1/7)
- ZNF469 (zinc finger protein 469): brittle cornea syndrome 1 (OMIM:229200)
- SMAD3 (SMAD family member 3): Aneurysm-osteoarthritis syndrome (ORPHA:284984, occasional); aneurysm-osteoarthritis syndrome (OMIM:613795, 19/61)
- IDUA (alpha-L-iduronidase): Scheie syndrome (OMIM:607016)
- KANSL1 (KAT8 regulatory NSL complex subunit 1): Koolen-de Vries syndrome (OMIM:610443, occasional)
- TGFB3 (transforming growth factor beta 3): Rienhoff syndrome (OMIM:615582, 1/43)
- RUNX2 (RUNX family transcription factor 2): cleidocranial dysplasia 1 (OMIM:119600)

Phenotype: Spondylolisthesis
Complete bilateral fractures of the pars interarticularis resulting in the anterior slippage of the vertebra.
Identifier: HP:0003302
Synonyms: Displacement of one backbone compared to another; Slipped backbone; Spondylolithesis
Parent terms: is a Abnormality of the vertebral column
